DLX2 (distal-less homeobox 2)
Homo sapiens, DoRothEA, low-confidence levels D and E

Confidence scale: A (highest, curated) to E (lowest, predicted from motifs or co-expression)

Confidence E, positive mode of regulation (416):
AARS2, AATF, ABCA1, ABCB11, ACADM, ACRBP, ACTR10, ADAMTS18, ADARB2, ADGRD1, ADGRL2, AFTPH, AKAP8L, ALDH1L2, AMPD3, ANKEF1, ANKLE2, ANKRD13A, ANKRD44, ANKRD53, ANKS6, ANXA1, ANXA3, ANXA7, AP1G2,
ARG2, ARHGAP21, ASRGL1, ATG12, ATP8B4, ATP9B, B3GALT5, BANP, BBS9, BEND7, BOD1L2, BRCA1, BRD1, BRME1, BRMS1L, BTNL2, C15orf62, C17orf75, C1orf216, C2orf78, C5orf58, C8B, CAPN2, CAPS2, CASP1,
CBFA2T2, CCDC102B, CCDC7, CCNL1, CDC42EP2, CDCA7L, CDH4, CDH6, CDKAL1, CEMIP2, CEP126, CERT1, CHAF1A, CHN2, CHODL, CHTOP, CLASP2, CLDND1, CMIP, CNOT10, CNR2, COBLL1, COL21A1, COL28A1, CORO2B,
COX7B, CPD, CRACR2A, CRIPTO, CRYM, CS, CSF2RA, CSTL1, CTNNB1, CWC27, CYP2C9, CYREN, CYSTM1, DCAF8L2, DCDC2, DCLRE1B, DEFB134, DENND1A, DENND3, DGCR6, DGKB, DIAPH2, DICER1, DMD, DNMT1,
DOCK4, DPY19L3, DPY30, DRD2, DRGX, DSCR8, DYM, EIF2AK3, ENAH, EPN1, ERICH2, EVI5, EVI5L, EXOC4, EXOC5, FAM177A1, FAM43B, FAM47E, FHIT, FHOD3, FITM2, FKBP1B, FNTB, FOLH1, FOXP2,
FRYL, FTCD, FZD2, GABRA2, GEMIN8, GMDS, GNB5, GPBP1L1, GRHL3, GRIA1, GRIN2B, GRM5, GZMM, H4C16, H4C8, HABP2, HAUS4, HDAC4, HECW2, HEPH, HERC4, HGSNAT, HIBADH, HLA-DMB, HMGA1,
HMGB4, HMOX2, HRH1, HSD3B2, HSFY2, IFNAR1, IL18, IL1R2, IMMP2L, INSC, ITIH5, IVNS1ABP, JAK2, JMJD1C, KCND1, KCNJ13, KIF23, KLK3, KMT2C, KRTAP13-3, KRTAP13-4, KRTAP19-7, KRTAP21-1, LDB2, LMO1,
LMO3, LMO7, LPO, LUC7L, LYPD5, MAD2L1BP, MAP3K4, MAPKAP1, MARVELD2, MBIP, MBNL2, MCHR1, MCUR1, MDGA2, MDM4, MEI4, MEMO1, MEST, MIB2, MICOS10, MICOS10-NBL1, MID1, MIER3, MITF, MLANA,
MOG, MPI, MRGPRX3, MRPL45, MRPS16, MRTFA, MS4A4A, MSS51, MTCL1, MTIF3, MTUS1, NBR1, NCR2, NDUFV1, NEBL, NEURL1B, NF2, NFYA, NIN, NLN, NMRAL1, NOL11, NOL4, NOSTRIN, NOX5,
NOXO1, NPSR1, NRAS, NRP1, NSD2, NT5DC2, NUDT3, NUDT5, NUP93, ONECUT1, OPN1MW, OR10A4, OR10A7, OR10W1, OR11G2, OR2J2, OR4A5, OR4D2, OR51E2, OR51V1, OR5M9, OR9K2, OR9Q1, OSBPL1A, OTUD4,
OTX2, OVOL1, PAPOLA, PAX9, PAXBP1, PBK, PBRM1, PCDHB8, PCMTD1, PDE4D, PDSS1, PEF1, PGK1, PGM2L1, PGRMC1, PIAS2, PIGT, PKD1L2, PKD2, PLEKHA5, PLPP3, PLPP6, PLVAP, PNPLA8, PNRC2,
POLD1, POLK, POLR2L, PPFIA1, PPIL1, PPP1R12A, PPP1R14B, PPP2R2A, PPP6R2, PPWD1, PRPS1L1, PRSS8, PSEN2, PSMB2, PSTPIP2, PTCHD4, PTER, PTGFR, PTK2, PUM1, R3HCC1, RAB23, RANBP17, RASGRF1, RASIP1,
RBM26, RBM33, RBSN, REV3L, RFC3, RFX4, RGPD1, RGPD5, RGPD6, RHBDD1, RHNO1, RIMS1, RNF141, RNF40, RNLS, ROBO2, RPL23, RRM1, RUBCNL, RUNX1, RWDD1, S100Z, SACK1B, SAXO1, SBNO2,
SCARB2, SCFD1, SCN2A, SCN3A, SDCBP, SDK1, SEC16B, SENP5, SERPINB6, SFPQ, SGCD, SGSM2, SH2D3C, SH2D4B, SH3KBP1, SH3YL1, SHROOM2, SIN3A, SLA, SLC13A5, SLC14A1, SLC17A1, SLC22A8, SLC26A4, SLC2A14,
SLC30A10, SLC35F3, SLC38A9, SLC4A8, SLC5A12, SLC8A1, SNTN, SNX29, SPESP1, SPOCK2, SRD5A3, SREK1IP1, SRSF11, STBD1, STC2, STIM2, SYNJ2BP, SYNJ2BP-COX16, TAF7, TANC2, TATDN3, TBCB, TFEC, TGM6, THAP12,
THAP6, TIA1, TLE3, TMC7, TP63, TPM4, TRAPPC8, TRPM3, TSPAN32, TSPAN4, TSPAN5, TTC17, TUBB2A, TUT7, TXNL1, UBAP1L, UBAP2, UBE2H, UBE3B, UCK2, UGT2B11, UGT2B28, UGT2B7, UNC13C, VN1R2,
VPS54, WDR83OS, WRNIP1, YAE1, ZBTB35, ZC3H14, ZFAND5, ZFHX2, ZMYND11, ZNF268, ZNF280D, ZNF408, ZNF418, ZNF607, ZNF671, ZNF765
